Organism: Rattus norvegicus
Source: miEAA, GO Annotations indirect mature

microRNAs (8):
- rno-miR-1-3p
- rno-miR-132-3p
- rno-miR-145-5p
- rno-miR-212-3p
- rno-miR-290
- rno-miR-30a-5p
- rno-miR-335
- rno-miR-98-5p

microRNA set: GTPase binding (GO:0051020)
